hsa-miR-1197
Homo sapiens, ENCORI (starBase), predicted sites supported by Argonaute CLIP-seq

Targets (1750):
AAK1 AASDHPPT ABCA1 ABCA2 ABCC5 ABCD3 ABCF2 ABHD10 ABHD2 ABHD4 ABI2 ABL1 ABL2 ABLIM1 ABLIM3 AC000093.1 AC007192.1 AC068896.1 AC093525.2 AC118553.2 AC244197.3 ACBD3 ACER2 ACIN1 ACSL1
ACSS2 ACTA2 ACTG1 ACVR1B ACVR2B ADAM15 ADAM19 ADAMTS19 ADAMTS5 ADCY1 ADCY9 ADD1 ADD2 ADD3 ADGRL4 ADIPOR2 ADM ADNP2 ADPGK AEN AFAP1 AFF4 AFTPH AGAP1 AGAP3
AGFG2 AGO1 AGO2 AGPAT3 AGRN AHCY AHRR AIF1L AK2 AKAP1 AKAP10 AKAP11 AKAP13 AKAP9 AL136295.5 AL157935.2 AL353671.1 AL355315.1 AL358472.7 AL365205.1 AL591806.2 ALG2 ALG9 ALKBH5 AMMECR1L
AMOTL1 AMPD2 ANAPC16 ANGEL1 ANGPT2 ANKFY1 ANKH ANKRD12 ANKRD28 ANKRD50 ANKRD52 ANPEP ANTXR1 AP000356.5 AP001931.2 AP1AR AP1G1 AP1S1 AP2B1 AP2M1 AP3B1 APC APCDD1 APH1A APLN
APMAP APOLD1 ARCN1 AREL1 ARF1 ARF3 ARGLU1 ARHGAP1 ARHGAP12 ARHGAP21 ARHGAP23 ARHGAP39 ARHGAP5 ARHGDIA ARHGEF2 ARHGEF7 ARID1A ARID2 ARID3B ARID5B ARK2N ARL4D ARL5A ARL8A ARMC6
ARNT2 ARPP19 ARRDC3 ARRDC4 ARSB ASAP2 ASB1 ASB13 ASF1B ASH1L ASXL3 ATAD1 ATAD2 ATG12 ATG13 ATG16L1 ATMIN ATOSA ATP11C ATP1A2 ATP1B1 ATP1B3 ATP2B1 ATP2B2 ATP2B4
ATP5IF1 ATP6AP1 ATP6V0A1 ATP6V0C ATP6V0D1 ATP6V0E2 ATP6V1A ATP6V1C1 ATP7B ATRNL1 ATXN1 ATXN2L ATXN7L3 AZIN1 B3GNT5 B3GNT9 B4GALT1 BAALC BACE2 BANF1 BAZ1B BCAR1 BCAT1 BCL11A BCL2L11
BCL2L13 BCL7A BCL9 BCL9L BDNF BECN1 BEND3 BET1L BHLHE40 BICC1 BLOC1S5-TXNDC5 BLOC1S6 BLTP2 BMPR1A BNC2 BOD1 BRD3 BRD4 BRD8 BRI3BP BRMS1L BSG BTBD3 BTBD7 BTF3L4
BTG2 BTN2A1 C1orf115 C1orf198 C1RL C3orf70 C4orf46 C6orf89 C8orf76 CA12 CAB39 CABLES1 CABLES2 CACNA2D1 CACUL1 CAD CADM2 CALM1 CALM2 CALU CAMK2D CAMK4 CAMKV CAMLG CAMSAP1
CAP1 CAPN1 CAPN5 CAPRIN1 CAPZA1 CARD8 CARM1 CASC3 CASP3 CAV1 CAVIN1 CAVIN2 CBFA2T2 CBFA2T3 CBL CBX2 CBX3 CBX6 CCAR1 CCDC106 CCDC3 CCDC50 CCDC6 CCL22 CCL5
CCNC CCND1 CCND2 CCNL2 CCNT2 CCNY CD164 CD2AP CD44 CD47 CD59 CD74 CD81 CD93 CDC14B CDC25B CDC42BPB CDC42EP1 CDC42SE2 CDC50A CDCA3 CDCA4 CDCA5 CDCP1 CDIPT
CDK17 CDK2AP2 CDK5R1 CDK6 CDK9 CDKN1A CDKN2A CDR2L CDT1 CDV3 CDYL2 CELF1 CELF2 CELSR1 CELSR3 CEMIP CERK CERS6 CHAF1A CHD2 CHD7 CHEK1 CHIC1 CHKA CHMP1A
CHMP3 CHMP4B CHORDC1 CHP1 CHRD CHST1 CHST2 CHST3 CIAO2A CIAPIN1 CISH CITED4 CLASP2 CLCN4 CLDN12 CLIP3 CLIP4 CLOCK CLSTN1 CLSTN3 CLUH CMTM4 CNIH1 CNKSR3 CNOT11
CNOT6 CNOT6L CNP CNPPD1 CNR1 CNTNAP4 COL13A1 COL1A1 COL2A1 COL5A1 COL5A2 COL6A1 COMT COPB1 COPG1 COPS2 COPS5 COPZ1 COTL1 COX6B1 CPA4 CPD CPEB3 CPEB4 CPSF4
CPSF6 CPTP CRAMP1 CRCP CREB1 CREB3L2 CREB5 CREBL2 CREBZF CRKL CRTAP CRY2 CRYBG1 CSDE1 CSF3 CSK CSNK2A1 CSPP1 CTBP1 CTDSP2 CTDSPL CTNND1 CTRB2 CTSD CTTN
CUL4B CUX1 CXADR CXCL1 CYB5D1 CYB5R3 CYBRD1 CYP26B1 CYSTM1 CYTH3 DAG1 DAPK1 DARS2 DBNDD1 DBNL DCAF5 DCAF7 DCBLD2 DCLRE1B DCP2 DCTD DCTN5 DCUN1D2 DCUN1D3 DCUN1D4
DDB1 DDX17 DDX18 DDX21 DDX3X DDX3Y DDX42 DDX55 DEF8 DENND6A DES DGKD DHDDS DIAPH1 DIDO1 DIO2 DKC1 DLAT DLST DMTN DMWD DNAJA2 DNAJB1 DNAJB12 DNAJB14
DNAJB5 DNAJB6 DNAJC16 DNAJC5 DNAJC8 DNAJC9 DOCK5 DPY19L1 DPY19L4 DPYSL2 DPYSL3 DTD2 DTNA DTX2 DTX3L DUS1L DUS4L-BCAP29 DUSP18 DUSP5 DUSP6 DVL3 DYNC1LI2 DYNLL2 E2F3 E2F5
EEIG1 EFCAB14 EGLN2 EGR2 EHD1 EHD2 EHD4 EHF EIF1AD EIF3D EIF3L EIF4B EIF4E3 EIF4EBP2 EIF4H EIF5 EIF6 ELAVL2 ELF4 ELL ELOVL2 ELOVL4 ELOVL5 EMD ENAH
ENG ENO2 ENPP2 ENTPD6 ENTR1 EPB41 EPB41L1 EPHA2 EPHA4 EPHA7 EPHB4 EPM2AIP1 ERAL1 ERC1 ERLIN2 ERMP1 ESRP2 ESYT1 EVI2A EXOC2 EXOC6B EXTL3 F11R FAABTP FADS2
FAM13B FAM168A FAM168B FAM171A1 FAM20B FAM216A FAM219B FAM220A FAM222B FAM234A FAM234B FAM50A FAM53B FANCA FANCI FAR1 FBXL19 FBXL20 FBXO21 FBXO28 FBXO3 FBXW2 FBXW7 FCRLA FDFT1
FEM1C FERMT2 FEZ2 FGF5 FGFR1 FHIP2A FHL1 FIS1 FKBP10 FKBP1A FKTN FLNA FLOT2 FLT4 FMNL3 FMR1 FN3KRP FNBP1 FNBP1L FOSL2 FOXJ2 FOXJ3 FOXK1 FOXK2 FOXN2
FOXN3 FOXO1 FOXO3 FOXP2 FREM2 FRMD6 FRMD8 FRS2 FUBP3 FURIN FUS FYB1 FZD6 G3BP2 GABARAPL2 GABPB2 GALC GALNT10 GALNT16 GALNT6 GAPVD1 GATAD2B GATD1 GBF1 GCA
GDF15 GFPT2 GGA2 GGA3 GID4 GIGYF1 GINS3 GIPC1 GIT1 GLCCI1 GLO1 GMFB GNA13 GNAQ GNAS GNB1 GNG12 GNPNAT1 GNS GOLM1 GOSR2 GPC1 GPCPD1 GPR176 GPRC5B
GRB2 GREB1 GREM1 GRK2 GRK6 GRM1 GSK3A GTF2A1 GTF3C4 GTPBP2 GYG1 GYG2 GYS1 H1-0 H2BC21 H3-3B HACD2 HADHB HBEGF HCCS HCFC1 HCFC2 HDGF HDGFL3 HDHD5
HDLBP HECA HEG1 HELZ HERC3 HGS HHIP HIPK1 HK2 HLTF HMCES HMG20A HMGB1 HMGB3 HMGCS2 HMGN2 HMGN4 HNRNPAB HNRNPC HNRNPD HNRNPDL HNRNPU HOOK3 HOXA10 HOXA5
HOXB13 HOXC10 HOXC11 HOXC8 HOXD10 HP1BP3 HPS5 HSDL1 HSDL2 HSP90AB1 HSPA13 HSPB6 HSPB7 HSPG2 HTT HYCC2 ICAM1 ICE1 ICMT IDH3B IDI1 IDS IFRD2 IFT46 IGDCC3
IGF1R IGF2BP1 IGFBP3 IGHMBP2 IGSF3 IKZF2 INO80D INPP5E IP6K1 IQSEC1 IRAK1 IRAK2 IRF2BP2 IRF2BPL IRF9 ISL1 ISY1-RAB43 ITCH ITGA5 ITGA8 ITGAV ITGB1 ITGB3 ITPR1 ITPRID2
ITPRIP ITSN1 JADE2 JAG1 JAK2 JCAD JDP2 JMY JPH3 JPT2 JRK KAT7 KATNB1 KATNBL1 KAZN KCMF1 KCNJ8 KCNK5 KCTD10 KCTD12 KCTD2 KCTD20 KDELR1 KDELR2 KDM4B
KDM5A KDM5B KDM5C KDM6B KDM7A KDR KHDC4 KHNYN KIAA0232 KIAA1549L KIAA1958 KIDINS220 KIF18B KIF1A KIF1B KIF21A KIF21B KIF2A KIF3A KIF4A KIF5C KIRREL1 KIT KLF3 KLHL15
KLHL18 KLHL21 KLHL28 KLHL29 KLHL3 KLHL42 KMT2A KMT2C KMT2D KMT2E KMT5A KPNA3 KPNA5 KPNA6 KRAS KRT19 LAMC1 LAMP2 LANCL1 LARP1 LBH LBR LDB1 LDB3 LDHA
LDLRAP1 LDOC1 LEPROT LETMD1 LIMA1 LIN28B LIN52 LIN7C LIPA LIX1L LMLN LMNB2 LMO4 LNX2 LONRF1 LONRF2 LPIN2 LPL LRP6 LSG1 LSM11 LSM14A LY75 LYPD3 LYPLA1
LYPLA2 LYSMD3 M6PR MACROH2A1 MAD2L1BP MADD MAFG MAFK MAGEF1 MAML1 MAML2 MAML3 MAMLD1 MAN1A1 MANBA MAP1B MAP3K1 MAP3K21 MAP3K3 MAP3K8 MAP4 MAP4K4 MAP9 MAPK1 MAPK14
MAPK1IP1L MAPK9 MAPKAPK2 MAPKAPK3 MAPKBP1 MAPRE1 MARCHF6 MARCKSL1 MAT2A MAT2B MAVS MAX MB MBLAC2 MBNL2 MBNL3 MBP MBTPS2 MCAT MCFD2 MCL1 MCM4 MCM6 MCRIP1 MDFIC
MECP2 MED13L MED15 MED21 MEF2D MEGF10 MESD MET METAP1 METTL16 MFAP3 MFAP3L MFGE8 MFN1 MFN2 MFSD1 MICALL1 MIDEAS MIDN MIEF1 MIER1 MIER2 MIMS2 MINDY2 MINK1
MIOS MIS12 MKI67 MKRN1 MLEC MLLT1 MLST8 MLXIP MMP14 MMP15 MNT MOB1B MORF4L2 MOXD1 MPDU1 MRPL19 MRPL3 MRPL57 MRRF MRS2 MSANTD4 MSI2 MSL1 MSL2 MSN
MSX1 MTARC1 MTCL1 MTCL2 MTF1 MTHFD2 MTMR4 MTPN MTRR MTURN MTUS1 MVB12B MXD1 MXD4 MYADM MYBL2 MYC MYCBP2 MYCL MYD88 MYH14 MYLK MYO18A MYO1B MYO1C
MYT1L N4BP1 NAA25 NAA50 NAA60 NACC1 NADK NAP1L3 NAPB NARS1 NBEAL1 NCALD NCAM1 NCAPD3 NCDN NCOA3 NCS1 NDRG1 NDRG2 NDST1 NDUFC2 NDUFV1 NEDD4 NEDD4L NELFB
NEMP1 NEO1 NF1 NF2 NFASC NFAT5 NFIA NFIB NFIX NHEJ1 NHP2 NIBAN2 NID1 NKAIN2 NLK NME3 NMNAT2 NOAZFP NOM1 NONO NOP9 NPLOC4 NPRL3 NPTX1 NRP1
NSD2 NTN1 NTRK2 NUAK1 NUCB1 NUDC NUDT21 NUFIP2 NUMA1 NUP133 NUP210 NUP50 OAZ2 OCRL ONECUT2 ORAI1 ORMDL3 OTUD4 OTUD5 OTUD7B OTULIN OXA1L P4HA2 P4HTM PABIR2
PABPC4 PACS1 PACS2 PAFAH1B1 PAGR1 PAIP2B PAK4 PANK2 PAPSS2 PARD6G PARK7 PARP12 PARP9 PATL1 PAWR PBRM1 PBX1 PCDH7 PCDHA1 PCDHA10 PCDHA11 PCDHA12 PCDHA13 PCDHA2 PCDHA3
PCDHA4 PCDHA5 PCDHA6 PCDHA7 PCDHA8 PCDHA9 PCDHAC1 PCDHAC2 PCDHGA1 PCDHGA10 PCDHGA11 PCDHGA12 PCDHGA2 PCDHGA3 PCDHGA4 PCDHGA5 PCDHGA6 PCDHGA7 PCDHGA8 PCDHGA9 PCDHGB1 PCDHGB2 PCDHGB3 PCDHGB4 PCDHGB5
PCDHGB6 PCDHGB7 PCDHGC3 PCDHGC4 PCDHGC5 PCGF2 PCGF5 PCLO PCM1 PCMT1 PCYOX1 PCYT1A PDCD6-AHRR PDGFB PDLIM5 PDPK1 PDPR PDXDC1 PDXK PDXP PEA15 PEBP1 PEG10 PELI3 PEX19
PEX26 PEX5 PFKFB3 PGAM1 PGM2 PGM2L1 PGR PGRMC1 PHACTR2 PHC2 PHYHIPL PI4K2A PICALM PIDD1 PIK3R2 PIKFYVE PIM1 PIP4P1 PITPNA PITPNB PKD2 PKM PLAGL1 PLAGL2 PLBD2
PLCB1 PLCD3 PLCG1 PLEC PLEKHA5 PLEKHB2 PLK1 PLSCR1 PLSCR4 PLXNA1 PNN PNP PODXL POFUT1 POGK POLDIP3 POLR1D POLR1F POLR2J POLR2M POLR3D POM121 POM121C POU2F1 PPARA
PPARGC1B PPAT PPM1A PPM1F PPM1L PPME1 PPP1CB PPP1R15B PPP1R16B PPP1R3D PPP2R5A PPP2R5C PPP2R5D PPP2R5E PPP3R1 PPP4C PRC1 PRCC PRDX6 PREPL PRKAB1 PRKACB PRKAG2 PRKAR1A PRKAR2A
PRKCE PRKD3 PRKRIP1 PRMT2IP PROM2 PRPF38B PRR12 PRRC1 PRRX1 PRSS16 PSAP PSD3 PSENEN PSMA7 PSMD10 PSMD8 PSMG4 PSPH PTAR1 PTBP1 PTCD3 PTGES3 PTGFRN PTGR3 PTK2
PTMA PTMS PTOV1 PTPN1 PTPN3 PTPRF PTPRJ PTPRU PURA PURB PWWP2B PWWP3A PXN QDPR QKI QRICH1 QSOX1 R3HDM2 R3HDM4 RAB11A RAB11FIP5 RAB12 RAB14 RAB18 RAB1B
RAB40C RAB43 RAB4A RAB4B-EGLN2 RAB6D RAB8A RAB8B RABAC1 RABGAP1L RAD23B RAF1 RAI1 RALA RALGAPB RAN RANGAP1 RAP1GDS1 RAP2C RAPGEF1 RAPGEF2 RASA3 RASEF RASSF8 RB1 RBFOX2
RBM12B RBM14-RBM4 RBM23 RBM24 RBM33 RBM4 RCAN2 RCC1 RCC2 RECK REEP4 RELN REPS2 RERE REST RETREG1 RETREG2 RETREG3 RFC1 RFC2 RFK RFLNB RFWD3 RFX1 RGMB
RHOA RHOB RHOBTB3 RHPN1 RIC8A RIGI RIMS3 RLIM RNASEH2C RNF13 RNF168 RNF216 RNF217 RNF34 RNF4 RNF40 RNF41 RNMT RNPS1 RORB RPAP1 RPL23A RPL27A RPS6KA4 RREB1
RRM2 RRP1B RRP7A RTF1 RTL6 RTL8C RUNX1T1 RUSF1 S1PR1 S1PR2 SACM1L SAFB SAMD8 SAR1A SART3 SASH1 SC5D SCAMP5 SCARB2 SCD SCD5 SCG2 SCML2 SCPEP1 SDC3
SEC23B SEC24C SEC31A SECISBP2L SELENOF SELENOI SELENOK SELENON SEMA4D SEMA7A SEPHS1 SEPTIN11 SEPTIN5 SERP1 SERTAD3 SESN3 SESTD1 SETD3 SETD5 SETD7 SETX SFRP1 SGMS2 SGPL1 SGPP1
SGTA SH2B3 SH3BP4 SH3KBP1 SH3PXD2A SHANK3 SHC1 SHISA5 SHROOM4 SIGMAR1 SIKE1 SIM2 SIN3B SIRPA SKIL SKP1 SLBP SLC18B1 SLC1A2 SLC1A3 SLC25A24 SLC25A25 SLC25A36 SLC25A46 SLC26A2
SLC27A1 SLC29A1 SLC2A1 SLC2A3 SLC30A7 SLC35F1 SLC36A1 SLC37A4 SLC38A1 SLC39A1 SLC41A3 SLC43A1 SLC43A3 SLC44A2 SLC46A1 SLC48A1 SLC4A7 SLC5A3 SLC66A1 SLC66A2 SLC6A15 SLC6A9 SLC71A1 SLC71A2 SLC7A1
SLC7A11 SLC7A2 SLC7A5 SLC9A1 SLIT2 SMAD3 SMAD5 SMARCC1 SMIM13 SMIM14 SMO SMOX SMPD1 SMPD4 SMU1 SNAI1 SNAP91 SNAPC1 SNAPIN SNCB SND1 SNIP1 SNRNP27 SNRNP48 SNRNP70
SNRPD2 SNRPD3 SNRPE SNX13 SNX27 SOBP SOCS3 SOD2 SOX13 SOX5 SOX7 SP2 SPATA33 SPEN SPIN4 SPINT1 SPOCK1 SPOCK2 SPOPL SPRYD3 SREBF1 SREBF2 SRF SRGAP1 SRI
SRPRA SRPX SRRM4 SRRT SRSF1 SRSF5 SS18L2 SSH1 SSH2 SSR1 SSR3 SSRP1 ST6GAL1 ST6GALNAC6 STAG2 STARD13 STAT3 STAT5B STK35 STK4 STMN1 STOML1 STRIP1 STX3 STX6
STXBP1 STYX SUCLG1 SUMO3 SUPT16H SUPT6H SUPT7L SYNGR2 SYNJ2 SYNPO SYPL1 SYT11 SYT17 SYVN1 TACC1 TADA1 TAF2 TAF4B TAF8 TAGLN TAGLN2 TAL1 TANC2 TAOK1 TARDBP
TBC1D10B TBC1D22B TBC1D24 TBC1D2B TBC1D8 TBC1D9 TBL1XR1 TBX15 TCEA2 TCF7L1 TCP11L1 TEAD1 TEF TENM3 TENT4A TENT4B TERF2IP TET1 TET2 TET3 TEX261 TFAM TFRC TGFBRAP1 TGIF2
TGM2 TGOLN2 THRAP3 THRB TIGAR TIMM10B TIMM13 TIMP2 TIMP3 TK2 TLCD3A TLL1 TM4SF1 TM9SF4 TMBIM1 TMBIM6 TMCC3 TMED10 TMED7 TMEM106B TMEM109 TMEM123 TMEM127 TMEM181 TMEM184B
TMEM203 TMEM245 TMEM248 TMEM260 TMEM47 TMEM9 TMPO TMPPE TMPRSS3 TMSB4X TNFAIP1 TNFAIP3 TNFRSF10B TNFRSF12A TNFRSF1A TNFRSF1B TNFRSF21 TNKS2 TNPO1 TNRC6A TNRC6B TNS1 TOB2 TOM1L2 TOMM20
TOMM34 TOMM6 TOP1 TOP2B TOR2A TOR4A TOX4 TP53BP2 TP53I11 TP53INP1 TPD52L2 TPP1 TRAF7 TRAFD1 TRAK1 TRAK2 TRAM1 TRAM2 TRANK1 TRAPPC10 TRAPPC6B TRIB3 TRIM11 TRIM2 TRIM28
TRIM35 TRIM44 TSC2 TSC22D1 TSC22D3 TSKU TSPAN3 TSPYL4 TTC3 TTL TTLL12 TTN TTYH3 TUBA1A TUBA1B TUBB2A TUBB3 TUBB4B TULP4 TXLNA TXLNG TXNDC17 TXNDC5 TXNIP TXNRD1
U2SURP UBA2 UBA5 UBA6 UBAP1 UBE2C UBE2G1 UBE2J2 UBE2K UBE2N UBE2Z UBE4B UBFD1 UBL4A UBN2 UBP1 UBQLN1 UBQLN4 UBR3 UBXN7 UFM1 UGT8 ULK1 ULK3 UNC119B
UNC13A USF1 USF3 USP31 USP34 USP9X UTRN VAMP2 VCF1 VCL VEGFA VKORC1L1 VOPP1 VPS13C VPS25 VPS26A VPS26B VPS35 VPS37D VPS41 VPS4A VPS4B VPS53 WARS1 WASF1
WDFY1 WDFY2 WDFY3 WDR1 WDR19 WDR26 WDR33 WDR36 WDR37 WDR4 WDR43 WDR6 WDR7 WDR72 WDTC1 WEE1 WIZ WNK1 WNT5A WWC2 XBP1 XPNPEP3 XPO4 XPO7 XRCC3
XRCC5 YAP1 YIPF4 YKT6 YTHDF1 YTHDF3 YWHAB YWHAG YWHAH YWHAZ YY1 Z83844.2 ZBED4 ZBED6 ZBTB10 ZBTB34 ZBTB39 ZBTB5 ZBTB7B ZC3H10 ZC3H11A ZC3H12C ZC3H13 ZC3H4 ZC3H7B
ZCCHC17 ZCCHC24 ZDHHC3 ZFHX3 ZFP41 ZFP91 ZFTRAF1 ZFYVE26 ZFYVE27 ZHX1 ZKSCAN1 ZMIZ2 ZMYM3 ZMYND11 ZNF106 ZNF117 ZNF207 ZNF264 ZNF275 ZNF280D ZNF286A ZNF365 ZNF436 ZNF445 ZNF460
ZNF48 ZNF496 ZNF512B ZNF526 ZNF562 ZNF579 ZNF592 ZNF620 ZNF623 ZNF627 ZNF655 ZNF664 ZNF689 ZNF692 ZNF697 ZNF740 ZNF76 ZNF770 ZNF862 ZNRF2 ZNRF3 ZRANB1 ZXDB ZYG11B ZZZ3
